Transcription factor: DLX4 (distal-less homeobox 4)
Species: Homo sapiens
Database: ChEA3, ARCHS4 co-expression library
Content: the 300 genes whose expression follows the factor's most closely across public RNA-seq samples

Co-expressed genes (300):
DLX3, MYBL2, LHX3, CCT5, KCNH6, PKN3, SETD1A, ZNF646P1, FOXO6, LRRC59, MRPL12, PA2G4, ZNF598, CDT1, VARS1, PITX1, SLC25A10, HNRNPUL1, PYCR1, RPL8, SF3B4, DNM1P17, TRAP1, FOXM1, MAZ,
SAPCD2, HDGF, DAG1, UBE2S, ATP5F1AP8, PKMYT1, LMNB2, SNRPA, EIF5A, NOC2L, E2F1, TRIP13, PRRC2A, RECQL4, TRAF7, SSRP1, NACC1, CHERP, RPS2, CLPTM1L, PHB1, HCFC1, POU4F3, RPL12, WDR5,
TRIM28, SF3A2, NME2, MSX2, DUS1L, ALYREF, AKT1S1, HNRNPAB, ATAD3A, HOXC13, BOP1, U2AF2, KRT18, PRPF19, OR4C15, AHCY, NAA10, INCENP, XRCC6, RANBP1, CAD, JAG2, UBAP2L, CDCA5, TEAD4,
SRM, HOXC11, POM121, RCC1, EIF4G1, TCOF1, TPX2, DRGX, STIP1, FKBP4, PES1, MTCYBP9, YBX1, SLC4A2, MAGEA3, MDC1, ENTR1, CLUH, HNRNPL, ZNF703, INPPL1, KIFC1, ERF, PHB2, EEF2,
DYNC2I2, MRPL37, POLD1, PRR12, CCT3, BTF3, SP6, NPM3, NCAPD2, BAG6, TK1, GCN1, KDELR1, SMARCD2, TTLL12, MDH2, CIZ1, NKD2, LONP1, DDX11L5, CCNE1, POLD2, KHSRP, TUFM, PPM1G,
AK2, C1QBP, HOXD13, SLC16A6P1, GANAB, DAZAP1, P4HB, SLC2A4RG, EIF3B, DDX54, UBQLN4, SERBP1, SACK1H, PRKCSH, YDJC, CDC42EP1, HASPIN, MTA1, VGLL1, RPS17, SCRIB, ZNF768, CDC45, RUVBL2, THOP1,
ACTN4, CHAF1A, JPT2, ZNF512B, KPNB1, NSUN2, IRAK1, MYBBP1A, ICMT, RNF40, EIF3C, PLK1, RPL4, FOXC1, IPO4, RPS10, UBE2M, RAVER1, MRPL4, PIP5K1A, FBL, OR4A17P, PSMD3, BARX1, CDKN2A,
NELFB, SAMD4B, NR2F6, ADNP2, ZMYND19, TYMS, ATXN2L, PRPF8, CCT7, SLC1A5, MRPS34, GATAD2A, HIC2, CDK16, RPL7A, SLC25A1, FOXK2, MRPS2, CDC25A, TFAP2A, CCT4, SLC39A1, BCL9L, CTAG2, INTS1,
HOXC10, LSR, CDC42BPG, LARP1, POLE, SLC2AXP1, RACGAP1, RPL27, TFDP1, CBX8, NUP210, RAC3, CNOT3, SF3A1, SZRD1, PCNX3, MEN1, NOLC1, CDC6, MCM4, H2AX, TUBG1, TICRR, RPL29, RBM42,
FBRSL1, BSG, SAMD1, PIEZO1, SENP3, SAMD11, DKC1, CCDC86, FBXL19, CDC20, HOXC4, PSME3, HPDL, SACK1D, BAIAP2L1, SRD5A1P1, COASY, PTPRU, FNDC10, ZNF503, LMNB1, TBX1, TOP1MT, SLC7A5, WIZ,
ANKRD52, PRCC, GIPC1, PAK4, RPS16, ADRM1, IMPDH2, MCM3, ECI1, SNRPD3, POLRMT, DHX37, GSE1, SCAF1, RAD23B, IPO7, TOMM20, KIF2C, TUBB4B, FTLP16, NCLN, DVL3, LRFN4, RPL23AP42, CARM1,
RPS3AP2, SHMT2, RPP25, LAMA5, MRGBP, ZNF628, KLF16, MTND5P31, OR4K7P, ENTREP3, SNRPB, LSM4, LARGE2, MAGEB2, CHTF18, NME1, RCC2, SLC39A7, IQGAP3, UPF1, ZWINT, SF3B2, EMD, GTF3C1, RPS5
